# Protein avoidance

Organism: Homo sapiens
Source: Human Phenotype Ontology gene annotations

Genes with this phenotype in their diseases (6):
- ASL (argininosuccinate lyase): argininosuccinic aciduria (OMIM:207900)
- ASS1 (argininosuccinate synthase 1): citrullinemia type I (OMIM:215700)
- CPS1 (carbamoyl-phosphate synthase 1): carbamoyl phosphate synthetase I deficiency disease (OMIM:237300)
- OTC (ornithine transcarbamylase): Ornithine transcarbamylase deficiency (ORPHA:664, frequent); ornithine carbamoyltransferase deficiency (OMIM:311250)
- SLC25A15 (solute carrier family 25 member 15): Hyperornithinemia-hyperammonemia-homocitrullinuria syndrome (ORPHA:415, frequent); ornithine translocase deficiency (OMIM:238970, 1/2)
- SLC7A7 (solute carrier family 7 member 7): lysinuric protein intolerance (OMIM:222700, 9/10)

Identifier: HP:0002038
Parent terms: is a Abdominal symptom
